dhh
Homo sapiens, Harmonizome dataset GeneRIF Biological Term Annotations

desert hedgehog. This gene encodes a member of the hedgehog family. The hedgehog gene family encodes signaling molecules that play an important role in regulating morphogenesis. This protein is predicted to be made as a precursor that is autocatalytically cleaved; the N-terminal portion is soluble and contains the signalling activity while the C-terminal portion is involved in precursor processing. More importantly, the C-terminal product covalently attaches a cholesterol moiety to the N-terminal product, restricting the N-terminal product to the cell surface and preventing it from freely diffusing throughout the organism. Defects in this protein have been associated with partial gonadal dysgenesis (PGD) accompanied by minifascicular polyneuropathy. This protein may be involved in both male gonadal differentiation and perineurial development. [provided by RefSeq, May 2010] (NCBI Entrez Gene Database, 50846)

Set type: biological term
Association: gene-biological term associations from literature-supported statements describing functions of genes
Measurement: association by literature curation

Genes (4):
HHIP, CDC45, SOX10, DHH
